Gene list: integral component of mitochondrial membrane (GO:0032592)
Species: Saccharomyces cerevisiae
Database: YeastEnrichr library GO Cellular Component 2018
Set type: genes annotated to a Gene Ontology cellular component

Genes (57):
HFD1, SAM50, MPC3, ALO1, AAG1, PSD1, TIM17, UGO1, MPC2, MPC1, GUT2, CBP3, MIM2, MCR1, FUN14, COA1, TOM70, PET122, PNT1, TOM5, QRI5, TPC1, TOM20, AIM24, MIR1,
ISC1, TAZ1, POR1, TOM22, COA3, FIS1, ATP10, PET100, PIC2, CBP4, CIR2, TOM71, MIM1, OM45, CQD2, COX18, RCF1, FZO1, ATG32, OM14, MIA40, RCF2, PET191, MRX19, YME2,
GEM1, TIM23, MCP1, FMP30, XDJ1, COQ2, FMP25
